# PD227298

Organism: Homo sapiens
Source: Probes & Drugs

Targets (8):
- FBXO3 (F-box protein 3): biochemical pActivity 5.6
- HPGD (15-hydroxyprostaglandin dehydrogenase): biochemical pActivity 4.55
- HTT (huntingtin): biochemical pActivity 5.9
- L3MBTL1 (L3MBTL histone methyl-lysine binding protein 1): biochemical pActivity 4.4
- LMNA (lamin A/C): biochemical pActivity 6.6
- PTPN11 (protein tyrosine phosphatase non-receptor type 11): biochemical pActivity 5.9
- RORC (RAR related orphan receptor C): biochemical pActivity 4.82
- SMN1 (survival of motor neuron 1, telomeric): biochemical pActivity 6.9
